Organism: Homo sapiens
Source: miEAA, miRTarBase mature

microRNAs (5):
- hsa-miR-186-5p
- hsa-miR-376a-3p
- hsa-miR-376b-3p
- hsa-miR-484
- hsa-miR-8485

microRNA set: MYSM1
